antigen processing and presentation of exogenous peptide antigen via MHC class Ib
Canis lupus familiaris, Gene Ontology annotations

The process in which an antigen-presenting cell expresses a peptide antigen of exogenous origin on its cell surface in association with an MHC class Ib protein complex. The peptide is typically a fragment of a larger exogenous protein which has been degraded within the cell. Class Ib here refers to non-classical class I molecules, such as those of the HLA-E gene family.

Identifier: GO:0002477
Synonyms: exogenous peptide antigen processing and presentation via MHC class Ib
Parent terms: is a antigen processing and presentation of peptide antigen via MHC class Ib; is a antigen processing and presentation of exogenous peptide antigen
Aspect: biological process
Evidence codes: IEA electronic annotation

Genes annotated directly (1):
- B2M (beta-2-microglobulin): involved in, IEA
